GO term: geranyl diphosphate biosynthetic process
Species: Schizosaccharomyces pombe
Database: Gene Ontology annotations
Description: The chemical reactions and pathways resulting in the formation of geranyl diphosphate.
Identifier: GO:0033384
Synonyms: geranyl diphosphate anabolism; geranyl diphosphate biosynthesis; geranyl diphosphate formation; geranyl diphosphate synthesis; geranyldiphosphate biosynthetic process
Parent terms: is a phospholipid biosynthetic process; is a terpenoid biosynthetic process; is a geranyl diphosphate metabolic process
Aspect: biological process
Evidence codes: IEA electronic annotation

Genes annotated directly (2):
- fps1 (geranyltranstransferase Fps1): involved in, IEA
- spo9 (ER farnesyl pyrophosphate synthetase Erg20): involved in, IEA
